platelet-derived growth factor beta-receptor activity
Rattus norvegicus, Gene Ontology annotations

Combining with platelet-derived growth factor isoform PDGF-BB or PDGF-AB to initiate a change in cell activity.

Identifier: GO:0005019
Synonyms: PDGF beta-receptor activity
Parent terms: is a platelet-derived growth factor receptor activity
Aspect: molecular function
Evidence codes: IBA biological aspect of ancestor; IEA electronic annotation; ISO sequence orthology; ISS sequence or structural similarity

Genes annotated directly (1):
- Pdgfrb (platelet derived growth factor receptor beta): enables, IEA; ISS; IBA; ISO
